Organism: Mus musculus
Source: ChIP-Atlas target genes
Method: ChIP-seq peaks within 1 kb of the transcription start site, averaged over public experiments; at most 1,000 genes are listed

Genes ranked by mean peak score (1000):
Mcf2, Zfp879, Atg4c, Sipa1l1, Nhsl1, Frmd4a, Gm4791, Spp2, Kdm4c, Zfp516, Pgk1, Lmo3, Zfp608, Ypel1, Irag2, Prkab1, Neurod1, Mpp4, Sema6d, Rasl11a, 1600014C23Rik, Uts2b, Tagln3, Ascl1, Lmo1,
Gnat2, Zkscan1, Sytl2, Eml1, Cdh12, Bambi, Alkbh5, Cdc50c, Pkdcc, Oasl1, Bsx, Timm9, Ttc32, Zcrb1, Pphln1, 2700049A03Rik, Cbx5, Tmco5a, Angpt2, Knl1, Sspn, Trex1, Wee2, Pierce2, Chmp1b,
Apbb2, Asmt, Acbd5, Lix1, Dennd11, Kifc3, Onecut2, Atp6v0a1, Abca4, Ccdc107, Etl4, Morf4l1b, Arhgef33, Pdlim3, Ppia, Dusp23, Gm5165, Gm14325, Gm51425, Arhgap36, Btla, Zfp3, Vax1, Rgs8, Ptprz1,
Hacd4, Cyp2j12, Trp53bp1, Raph1, Gm14410, Dennd4a, Or1o1, Acadl, Ubiad1, Nol4, Chd7, Laptm4b, Ndufaf4, Zeb2, Eef1akmt1, Zfp960, Myo1b, Slc10a4, Nutm1, Sh3glb2, Xrcc6, Desi1, Zfhx4, Fgd4, Cipc,
Zdhhc16, Exosc1, D7Ertd443e, Asf1b, Zfp931, Lama2, Dct, Ctbp2, Tnks2, Plekhm1, Bhlhe22, Fbxo31, Cnpy1, Apbb1, Tamm41, Mest, a, Foxp1, Zfp869, Phc1, Zfp260, Adar, Cyyr1, Myt1, Myh3,
Cdh20, Gm6710, Gm14391, Filip1, Klf6, 2510009E07Rik, Akr1b1, Tbr1, Stk33, Nup93, Zbtb18, Ankrd50, Fgfr2, Scml4, Slc25a25, Prpf40a, Mro, Lig3, Kcnj16, Kdm1a, Zfp991, Mobp, Cul2, Or1o11, Mad1l1,
Optn, Uqcc3, Gm38396, Gm14326, Chmp6, Zfp97, 2210418O10Rik, Cibar2, Lipm, Prtg, Arid1a, Bnc2, Trafd1, Arhgef2, Rorb, Insyn2b, Zfyve26, Rad51b, Cyth1, Gspt1, Lpar6, Inip, Rln3, Mpzl1, Dpf2,
Impdh2, Sfi1, Nr4a2, Foxa2, Pdlim1, Mrpl22, Eif4e1b, Taar9, Gm11837, Ranbp9, Gm14296, Lgals12, Fam222b, C2cd5, Ift70b, Ubr5, Zfp984, Ubap1l, Tbc1d9, Myo10, Lrp2bp, Atxn7l1, Iapp, Mrps28, Pcbp4,
Bscl2, Rexo1, Dstn, Sacs, Krt222, Zfp473, Vrk3, Ush2a, Arap2, Slc9a9, Txndc2, Or2d3b, Pclo, Pde4b, Otx2, Mageh1, Inpp4b, Commd4, Rxrg, Armc3, Kcnk2, Rnase9, Gm6712, Zc3h12c, Rdm1,
Ccpg1, Ppp6r3, Bcar3, Osgin2, Fbxw2, Radil, Elmo2, Ccdc171, Trim24, Or4a68, Elavl2, Chn1, Alk, Tsc22d1, Vangl2, Lingo2, Acp6, Cep120, Acyp1, Tyro3, Ttc23, Optc, Ebf2, Rdh11, Sec61g,
Stk38, Bms1, Prps1, Pop4, Zfp980, Gcat, Fam110b, Sptlc2, Apobec2, Otx1, Riok3, Has2, Hesx1, Asic1, Ncoa4, Phlpp1, Spns1, Zbtb11, Ints4, Cep350, Neurog2, Thsd7a, Ptpn14, Unc13b, Nbdy,
Rraga, Zfp985, Plekhg2, Fabp7, Atp6v1e2, Hspa8, Clasp2, Zfp385b, Zmat4, Usp1, Gatad1, Cep112, Bag4, Ttc34, Lrpap1, Rgmb, Zcchc24, Tcf12, Tdg, Runx1t1, Crppa, Mlc1, Cep57, Tfeb, Selenos,
Ccng1, H2-T23, Acp3, Cmklr2, Arid4a, Mcur1, Tmem74, Wdr95, Cry1, Sulf1, Nkx3-2, Pak2, Tex2, Nars1, Mcub, Rab5b, Sox4, Galc, Polr2m, Tcerg1, Rsph4a, Slc19a3, Gng3, Tesk2, Mtrnr2l7,
Ccdc12, Sall1, Zranb1, Zfp212, Tuba1b, Med25, Gnai3, Gpx1, Sox5, Epb41l3, Abcd3, Gm13030, Rs1, Rcor1, H3c11, Ferd3l, Serpine3, Schip1, Armc12, Fgf13, Bod1l, Fam32a, Anapc15, Dnai3, Eif3f,
Gse1, Gm2007, Gm4724, Gm2026, Gm14434, Gm14430, Gm14308, Msantd4, Lrrtm2, Fam149a, Rbfox2, Fmc1, Klhl24, Epha7, Marchf9, 1700024G13Rik, Top3b, Tmem242, Cdh6, Zfp667, Aste1, Zfp534, Rpia, Maoa, Tbce,
4930550C14Rik, Ccdc90b, Zfp981, Ldb1, Gapvd1, Sp5, Rufy3, Slco4c1, Ndst4, 1110032F04Rik, Zfp995, Ppp6c, Gm1604b, Snrpc, Sh2b2, Adam12, Ankrd10, Lrrc4c, Eml2, Arfgap2, Syt16, Slc10a6, Exoc3l2, Fyco1, Kctd16,
Zmynd11, H2bc8, H2ac8, Poglut3, Neo1, Eif2b5, Iqschfp, Iqcj, Eda, Cdk14, Slc46a3, Ssr3, Nme7, Blzf1, Taf5, Myef2, Mbnl1, Fnbp1, Larp4, Zfp971, Add3, Trappc6b, Fzd7, Jmjd1c, Stx12,
Pum2, Defb2, Nkx1-1, Ptgr2, Zfp182, Phactr2, Tcte3, Dynlt2a2, Dynlt2a3, Fip1l1, Ckap2, Arhgap12, Agk, Tfe3, Tbx6, Agtrap, Defb10, Prkcq, Slc22a17, Nkain3, Kmt5c, Nlrp9b, Ptpn3, Grb2, Edem1,
Zbtb32, Sorbs2, Ywhab, Fbxo11, Chodl, Myog, Psd3, Prpf18, Plcxd1, Tbc1d5, Nrep, Trdn, Qser1, Nemf, Sall4, Rbm25, Mthfd1, Frmpd4, Thap4, Lgr4, Zfp944, Zfp758, Zfp451, Bco1, Ascc3,
Gm14322, Prkrip1, Gsc, Susd2, Plxdc2, Cdca7, Bltp3a, Zfp317, Arhgap11a, Trappc6a, Bloc1s3, AB124611, Mpc2, Dcaf6, Lrrc9, Ermardl1, Aqp3, Cnih4, Dusp10, 1700056E22Rik, Lrrc57, Haus2, Ptms, 3300002I08Rik, Rnft1,
Triqk, Atg2a, Rapgef6, Marf1, Dusp4, Rhoh, Pls1, Ngef, Neu2, Galnt5, Rsu1, Zbed4, Hdac9, Leng8, Slc68a2, Cdr2, Smu1, Prkacb, H3c6, H2bc22, H2ac22, Slain1, G2e3, Lpar1, Htr1d,
Raly, Lrp6, Pcdhb12, Nucks1, Itgbl1, Klhl32, Gm45871, Zfp524, Pcdh15, Fiz1, Omt2a, Zfp946, Fggy, Vps11, Zfp998, Robo3, Rps29, Cass4, Btbd17, Rnpc3, Mrpl15, Adamts10, Tpcn2, Tpbg, Ap3m2,
Wls, H2bc3, BC107364, Mospd1, Stk11ip, Gxylt2, Cdh10, Zfp521, Slc44a3, Romo1, Pcdhgc4, Nfs1, Shc4, Trak2, Crybg1, Eif5b, Zmym4, Dclk1, Dcaf15, Helt, AI987944, H3c10, H2ac13, Dhx32, Ruvbl1,
Smarce1, Elp5, Ctdnep1, Arhgef39, 4930583I09Rik, Ermard, Cd38, Nell2, Efna1, Rad54l, Or5an11, Ngdn, Efemp2, Alg8, Tmem119, Scfd1, Slc4a8, Nf1, Prkag2, Rpl39, Zfp988, Sptbn1, Edn1, Prdm12, Rrm2,
Olfm4, Cstf1, Rundc1, Ptges3l, Hoxa2, Gm3667, Zfp943, Zfp942, Eif3h, Dpf3, Evi5l, Pum1, Foxp2, Fbxo16, Zfp945, Ergic3, 6430550D23Rik, Coa6, Otop3, Epc1, Ndnf, Dclk2, Cpvl, Zzef1, Cyb5d2,
Cwf19l2, Osbpl3, Esyt1, Tcp11l1, Ubr2, Gnat3, Upf3b, F8a, Zfyve16, M6pr, Lbx1, Ppp2r3a, Itgb1, Sgcz, Trappc2l, Galns, Tsga10, Itgav, Tmcc1, Sh3gl1, Apela, Orc5, Elmo1, Ephb3, Brd2,
Rcan2, Ubqln4, Il6st, Pdha1, Kcnab1, Gm14305, Rsrc2, Kntc1, Fxr2, Dpy19l3, Tenm2, Arnt, Nudt3, Cradd, Rftn2, Dars1, Nfatc4, Dipk1a, Dbnl, Cdv3, Clcn3, Gramd1b, Iqsec1, Tex21, Morc3,
Dusp6, Ca13, Prr14, Farsa, C1galt1, Aff4, Baat, Zfp867, Mitf, Oser1, Dll3, Maco1, Nip7, Cog8, Col28a1, Chkb, Il34, Sdhaf3, Rps16, Nedd8, Gmpr2, Pdcl3, Phc2, Adarb2, Ermardl2,
Mta3, Isy1, Cd200r1, Alyref2, Zkscan5, Adk, Mrps10, Krtap3-3, Wwp1, Rhpn2, Camsap2, Kmt5a, Samd9l, Osbpl1a, Zbtb35, Lemd2, Actl6a, Ank2, Skic3, Arsk, Dynlt1b, Ptpn4, Emc4, Anxa4, Lrriq4,
Lrrc34, Insig1, Gtf3c6, Ube2j1, Usp32, Ip6k2, Cln5, Fndc5, Polr2a, Mcts1, Ubp1, Tmx2, Pcx, Med19, Atp5mc1, Poc5, Lrrc28, Mynn, Hoxb1, Smarca5, Morn4, Zfp763, Vps36, Tmem94, Rap1b,
Zfp982, Tbcel, Krt23, Ddx27, Stxbp5l, Trhr, Ptprg, Ctif, Tcaf1, Celf3, Veph1, Phf21b, Hdac5, Slc37a4, Nfatc3, Hdac4, Slc12a6, Npc1, Espl1, Uvrag, Top3a, Smcr8, Fbln5, Emilin1, Coq3,
Osbp, Cdc23, Btf3l4, Sgpp1, Lmx1b, Cdk11b, Pxmp4, Hnrnpa1, Esrrg, Psat1, Phox2b, Mfap3l, Gem, Lmo4, Mc4r, Rubcn, Rps5, Tox2, Tceal8, Mageb3, Ctdspl2, Txnrd1, Vcp, Wdr44, Urgcp,
Nup58, Chmp5, Bag1, Lgi4, Asb4, Aldh9a1, Stmp1, Snph, Endod1, Cox18, Prpf8, Hsd17b7, Lin28b, Itpr3, BC031181, Coq7, Ticam1, Pik3r4, Cnot3, Capn12, Gpm6a, Ankrd29, Yipf5, Golm2, Chd9,
Ddx55, Slc9d1, Slc25a10, Glra3, Eomes, Dcun1d2, Lrp10, Riox2, Or10al6, Bdh2, Zbtb12, Pitx1, Tma7, Ccdc51, Srsf7, Stra6, Zfp536, Tspyl2, Tomm20, Frzb, Fam161a, Elk1, Cfap126, Imp4, Vma22,
Ppm1b, Calu, Mmp14, Fam53a, Zfp408, Ramp2, Emp1, Gcfc2, Etv1, Derl1, Sema6b, Mef2c, Hexim1, Spag9, Zfp609, Phf12, Nomo1, Erlec1, Asb3, Tedc2, Frmd4b, Ipcef1, Fam169a, Stoml2, Ptprf,
Il5ra, Aqp4, Zdhhc24, Nt5c3, Gal3st3, Il17d, Pnn, Opa3, Camk4, Ubqln1, Slc4a2, Cdk5, Steep1, Zfp37, St3gal5, Atg16l1, Porcn, Atosa, Smtnl1, Smarca4, Map2k7, Plch1, Nhsl3, Adamts9, Zbed3,
Hexim2, Dux, Anxa5, 1810062G17Rik, Baz1a, Klhl5, Pdia6, CK137956, Arrdc4, Dnajc13, Rgs17, Ppm1k, Zfp268, Anp32a, Tle4, Cpd, Setd1b, Fzd2, Ripor2, Ccn6, Ppp1r12c, Or5c1, Lrrc23, Golga7, Gdap1,
Senp7, Mlx, Mcc, Plekhb1, C330018D20Rik, Tpp1, H13, Lingo4, Sypl2, Map3k3, Amigo1, Magi2, Hjurp, A730008H23Rik, Mtcl3, Ppp1r10, Phospho2, Ino80, Cfap210, Supt6, Sdf2, Lmbrd1, Hax1, Prr23a2, Prkg1,
Kcnj13, Gbx1, Wdr27, 1600012H06Rik, Inava, Mtf2, Mkrn3, Lsm6, Grn, Gpat4, Zfp976, Drc8, Dusp5, Mansc1, Popdc1, 4930453N24Rik, Klhl26, Slc45a3, Ric3, Nfatc2ip, Zc3h18, Trmt112, Prdx5, Nudt18, Kif3b,
Lypd1, Get1, Bspry, Timm17a, Prune2, Arxes2, Zfp318, Tdrkh, Naa10, Tubb4b, Nras, Evl, 2310033P09Rik, Tafa1, Rap2b, Plod2, Cdc20b, Ints9, Hmbox1, Tial1, Il10rb, Zswim1, Tcf3, Cln6, Snx4

Factor: Lhx3 (LIM homeobox protein 3)
